# UDP-galactose transmembrane transport

Organism: Rattus norvegicus
Source: Gene Ontology annotations
Aspect: biological process
Evidence codes: IBA biological aspect of ancestor; IEA electronic annotation; ISO sequence orthology

The process in which UDP-galactose is transported across a membrane.

Genes annotated directly (3):
- Slc35a2 (solute carrier family 35 member A2): acts upstream of or within, ISO | involved in, IBA; IEA; ISO
- Slc35a3 (solute carrier family 35 member A3): involved in, IEA
- Slc35b1 (solute carrier family 35, member B1): involved in, IBA

Identifier: GO:0072334
Synonyms: UDP-galactose membrane transport
Parent terms: is a pyrimidine nucleotide-sugar transmembrane transport
